Organism: Caenorhabditis elegans
Source: Gene Ontology annotations
Aspect: biological process
Evidence codes: IDA direct assay

Genes annotated directly (1):
- dhs-16 (3beta-hydroxysteroid dehydrogenase dhs-16): involved in, IDA PMID:22505847

GO term: steroid catabolic process
The chemical reactions and pathways resulting in the breakdown of steroids, compounds with a 1,2,cyclopentanoperhydrophenanthrene nucleus.
Identifier: GO:0006706
Synonyms: steroid breakdown; steroid catabolism; steroid degradation
Parent terms: is a steroid metabolic process; is a lipid catabolic process
